Organism: Saccharomyces cerevisiae S288C
Source: Gene Ontology annotations
Aspect: biological process
Evidence codes: IDA direct assay; IGI genetic interaction; IMP mutant phenotype

Genes annotated directly (2):
- UGA4 (Uga4p): involved in, IMP PMID:14985124; IGI with GAP1 PMID:8455553; IGI with PUT4 PMID:8455553
- PUT4 (proline permease PUT4): involved in, IDA PMID:8455553; IGI with GAP1 PMID:8455553; IGI with UGA4 PMID:8455553

GO term: gamma-aminobutyric acid transport
The directed movement of gamma-aminobutyric acid (GABA, 4-aminobutyrate), an amino acid which acts as a neurotransmitter in some organisms, into, out of or within a cell, or between cells, by means of some agent such as a transporter or pore.
Identifier: GO:0015812
Synonyms: 4-aminobutanoate transport; 4-aminobutyrate transport; GABA transport
Parent terms: is a amino acid transport; is a carboxylic acid transport; is a nitrogen compound transport
